atrial fibrillation
Drosophila melanogaster, Alliance of Genome Resources disease annotations

A heart conduction disease that is characterized by uncoordinated electrical activity in the heart's upper chambers (the atria), which causes the heartbeat to become fast and irregular and has symptoms palpitations, weakness, fatigue, lightheadedness, dizziness, confusion, shortness of breath and chest pain.

Identifier: DOID:0060224
Synonyms: A-fib; AFib; atrial fibrillations; auricular fibrillation; auricular fibrillations; persistent atrial fibrillation
Parent terms: is a heart conduction disease; is a Cardiac Arrhythmias
Child terms with annotated genes: familial atrial fibrillation (9)
Evidence codes: IEA electronic annotation

Associated genes (54):
- Acer (Angiotensin-converting enzyme-related): implicated via orthology, IEA based on ACE (Hsa)
- Ance (Angiotensin converting enzyme): implicated via orthology, IEA based on ACE (Hsa)
- Ance-2 (Ance-2): implicated via orthology, IEA based on ACE (Hsa)
- Ance-3 (Ance-3): implicated via orthology, IEA based on ACE (Hsa)
- Ance-4 (Ance-4): implicated via orthology, IEA based on ACE (Hsa)
- Ance-5 (Ance-5): implicated via orthology, IEA based on ACE (Hsa)
- Ank (Ankyrin): implicated via orthology, IEA based on ANK2 (Hsa)
- Ank2 (Ankyrin 2): implicated via orthology, IEA based on ANK2 (Hsa)
- bt (bent): implicated via orthology, IEA based on ttn.2 (Dre)
- Calx (Na/Ca-exchange protein): implicated via orthology, IEA based on slc8a1a (Dre)
- Cand1 (Cullin-associated and neddylation-dissociated 1): implicated via orthology, IEA based on CAND2 (Hsa)
- CG11241 (uncharacterized protein): implicated via orthology, IEA based on AGXT2 (Hsa)
- CG13748 (uncharacterized protein): marker via orthology, IEA based on Tfpi (Rno)
- CG31661 (uncharacterized protein): marker via orthology, IEA based on REN (Hsa)
- CG31926 (uncharacterized protein): marker via orthology, IEA based on REN (Hsa)
- CG31928 (uncharacterized protein): marker via orthology, IEA based on REN (Hsa)
- CG7497 (uncharacterized protein): marker via orthology, IEA based on PTGIR (Hsa)
- Gel (Gelsolin): implicated via orthology, IEA based on GSN (Hsa)
- Gpxl (Glutathione peroxidase-like): marker via orthology, IEA based on GPX3 (Hsa)
- HLH54F (HLH54F): implicated via orthology, IEA based on TCF21 (Hsa)
- Irk1 (Inwardly rectifying potassium channel 1): implicated via orthology, IEA based on KCNJ5 (Hsa) | marker via orthology, IEA based on KCNJ2 (Hsa)
- Irk2 (Inwardly rectifying potassium channel 2): marker via orthology, IEA based on KCNJ2 (Hsa)
- nec (necrotic): implicated via orthology, IEA based on AGT (Hsa)
- pnr (pannier): implicated via orthology, IEA based on GATA5 (Hsa)
- Pvr (PDGF- and VEGF-receptor related): marker via orthology, IEA based on FLT1 (Hsa)
- qua (quail): implicated via orthology, IEA based on GSN (Hsa)
- robo1 (roundabout 1): marker via orthology, IEA based on ROBO1 (Hsa)
- robo2 (roundabout 2): marker via orthology, IEA based on ROBO1 (Hsa)
- robo3 (roundabout 3): marker via orthology, IEA based on ROBO1 (Hsa)
- sima (similar): marker via orthology, IEA based on HIF1A (Hsa)
- sli (slit): marker via orthology, IEA based on SLIT2 (Hsa)
- Snmp1 (Sensory neuron membrane protein 1): marker via orthology, IEA based on CD36 (Hsa)
- Snmp2 (Sensory neuron membrane protein 2): marker via orthology, IEA based on CD36 (Hsa)
- Sod1 (Superoxide dismutase 1): marker via orthology, IEA based on SOD1 (Hsa)
- Sod3 (Superoxide dismutase 3): marker via orthology, IEA based on SOD1 (Hsa)
- Spn27A (Serpin 27A): implicated via orthology, IEA based on AGT (Hsa)
- Spn28B (Serpin 28B): implicated via orthology, IEA based on AGT (Hsa)
- Spn28Da (Serpin 28Da): implicated via orthology, IEA based on AGT (Hsa)
- Spn28Db (Serpin 28Db): implicated via orthology, IEA based on AGT (Hsa)
- Spn28Dc (Serpin 28Dc): marker via orthology, IEA based on SERPINE1 (Hsa)
- Spn28F (Serpin 28F): implicated via orthology, IEA based on AGT (Hsa)
- Spn31A (Serpin 31A): implicated via orthology, IEA based on AGT (Hsa)
- Spn38F (Serpin 38F): implicated via orthology, IEA based on AGT (Hsa)
- Spn42Dd (Serpin 42Dd): implicated via orthology, IEA based on AGT (Hsa)
- Spn43Aa (Serpin 43Aa): implicated via orthology, IEA based on AGT (Hsa)
- Spn47C (Serpin 47C): implicated via orthology, IEA based on AGT (Hsa)
- Spn53F (Serpin 53F): implicated via orthology, IEA based on AGT (Hsa)
- Spn55B (Serpin 55B): implicated via orthology, IEA based on AGT (Hsa)
- Spn88Ea (Serpin 88Ea): implicated via orthology, IEA based on AGT (Hsa)
- Spn88Eb (Serpin 88Eb): implicated via orthology, IEA based on AGT (Hsa)
- Tehao (tehao): marker via orthology, IEA based on TLR2 (Hsa)
- Tl (Toll): marker via orthology, IEA based on TLR2 (Hsa)
- Toll-9 (Toll-9): marker via orthology, IEA based on TLR2 (Hsa)
- tup (tailup): implicated via orthology, IEA based on ISL1 (Hsa)

Further genes annotated to more specific terms (6):
Mlc-c, Nup154, para, Sh, Sur, zfh2
